Organism: Candida albicans SC5314
Source: Gene Ontology annotations
Aspect: biological process
Evidence codes: IBA biological aspect of ancestor

Genes annotated directly (1):
- ARR3 (Arr3p): involved in, IBA

GO term: arsenite transport
The directed movement of arsenite into, out of or within a cell, or between cells, by means of some agent such as a transporter or pore.
Identifier: GO:0015700
Parent terms: is a transport
